sequence-specific mRNA binding (GO:1990825)
Mus musculus, miEAA, GO Annotations indirect mature

microRNAs (30):
- mmu-miR-760-5p
- mmu-miR-199a-3p
- mmu-miR-125b-5p
- mmu-miR-1198-5p
- mmu-miR-343
- mmu-miR-199b-3p
- mmu-miR-383-5p
- mmu-miR-1894-5p
- mmu-let-7b-5p
- mmu-miR-297a-5p
- mmu-miR-615-5p
- mmu-let-7c-5p
- mmu-miR-466d-5p
- mmu-miR-466l-5p
- mmu-miR-3971
- mmu-miR-466k
- mmu-miR-3473c
- mmu-let-7a-5p
- mmu-miR-3074-5p
- mmu-miR-370-3p
- mmu-miR-9-5p
- mmu-miR-717
- mmu-miR-541-5p
- mmu-miR-329-3p
- mmu-miR-149-5p
- mmu-miR-335-3p
- mmu-miR-124-3p
- mmu-miR-466i-5p
- mmu-miR-362-5p
- mmu-miR-362-3p
